Neuronal acetylcholine receptor alpha-5 (CHRNA5)
Therapeutic Target Database, literature-reported target

Gene: CHRNA5
Synonyms: NACHRA5; CHRNA5
Class: Neurotransmitter receptor
Function: After binding acetylcholine, the AChR responds by an extensive change in conformation that affects all subunits and leads to opening of an ion-conducting channel across the plasma membrane.

Drugs by highest clinical status
Investigative: alpha-conotoxin PnIA (antagonist)
